# HOXC13 (homeobox C13)

Organism: Homo sapiens
Source: ChEA3 tissue library, muscle
Content: genes co-expressed with the factor in samples of this tissue

Co-expressed genes (300):
HOXC11, SIX2, ALPL, HOXC12, CPPED1, DEPDC7, LYPD6B, KRT8P14, LSP1, DUSP4, CD82, TMEFF2, HOXB6, ALOX15B, FERMT3, BCL2L1, TMT1B, PLEKHA6, PTGER2, RUNX2, CATSPER1, CHRNA1, CDC42EP3, DBH, KCNH1,
SARDH, TGFBRAP1, CUZD1, NRXN2, PON2, PROSER2, MYBL1, OXSR1, ALDH3B1, STC2, ANTXR1, PRKD1, TBC1D2, MPP4, EN2, HHAT, CAVIN2, OLFML3, LDLRAD3, AK5, SAMD5, BORA, SLBP, FAM218A, ALDH1A1,
TGFBR2, EMB, RP11-564D11.3, MYOD1, MYEOV, MUSK, PTCHD4, CAV1, EPS8, IFITM10, ERFE, SLC31A2, C9orf40, ADARB1, GGT5, TRBV12-4, VAX2, CCND1, RFWD3, CDH15, KRTAP1-5, PORCN, FAM3C2P, TNFSF4, ZNF668,
BCAR3, EIF4A3, CDKN2A, RP1-302G2.5, GPRIN1, PPME1, SMIM3, NLRP10, UBE2SP2, LRRC17, PRELID1, AC009237.17, AC009238.7, NNMT, CCNE2, C1GALT1, NUF2, DCLRE1B, OR7C1, MT1L, HNRNPF, DKK1, HOXB7, POLA2, DNAJB4,
B3GALT2, KIF13B, CENPW, MELK, BLK, FAM24B, STARD13, NECTIN3, FADS3, LCE3D, HOXB2, SPACA3, SEMA7A, RP1-95L4.4, NPTX2, PDGFC, RAD18, VAMP8, BIRC5, RUMY2, LYPD6, ERCC6L, HCN2, MTFR2, RAP1GDS1,
PBK, ARC, OR10A6, PAPSS1, FEN1, ARHGAP22, IER5, FTSJ1, ELL2, PGF, TRAK2, SNRPB, PYGL, RUMY1, HOXB5, PLIN3, TDP1, ELAVL2, ZWINT, SACM1L, TCEAL4, CDC45, RP11-423H2.1, ARF6, STYK1,
RP11-295K3.1, KPNA2, ARHGEF18, HMMR, TUBB4B, CDCA5, DYNC2I2, PCNA, ECT2, TNS3, DLX3, UTP14A, ASAP2, GGH, PPP1R14B, CKAP2, CCDC15, FBXO5, ZNF699, C6orf15, CDH4, SRPX2, NCAPG2, PTPN12, GBX2,
CDK5R1, RUMY3, ERCC2, GTF2F1, KCNJ6, IRS2, NOG, ADRA2C, XRCC6, UCK2, ULBP3, POC1A, ILF2, ROS1, VCF1, CNOT8, ITGA10, BRD2, PLCB3, ASF1B, PDLIM4, KIFC1, DLK2, ACTBP1, ARHGEF28,
UBE2S, NEMP1, C8orf33, ACTN4, FYN, CDC20, AATF, ITGBL1, CNN3, DDX27, EEF1A1P36, UBE2C, CCDC137, S100A5, PRR20A, PRR20B, PRR20D, PRR20E, RUMY4, PSRC1, SSB, GPR153, NHERF1, H2AZ1, RACGAP1,
NCAPG, VKORC1, ELOVL3, CHIAP3, PTPRU, RGMB, RRM2, NIBAN2, NANS, TCF19, RNASEH2A, UNC93B1, MICAL1, TERT, NFYA, TGFBI, DDIAS, PTTG1IP, RP11-183G22.1, IL21R, ITPKA, CDK1, PPM1F, FAM90A17, MXRA7,
NKRF, CCT8, GART, PRKX, CDCA4, CYSRT1, ARL6IP1, ZNHIT6, AC010878.3, SIGMAR1, PRC1, CH507-42P11.8, HTRA1, DAAM2, EIF3D, CENPU, MIS18A, FMN2, TIMELESS, PRPS2, NCAPD3, CENPM, DIS3, RAET1K, ISL2,
PKM, LCE3A, RRM1, RFC3, FAM3C, MOCOS, JAM3, APOBEC3B, GLIS1, SUPT16H, HOXC6, ALYREF, TUBA1C, CCNA2, ZNF280A, ARL6IP6, SRRT, DEPDC1, PIGCP1, NMU, TMEM123, PACC1, TK1, HOXA11, FAM90A10
